microRNA set: ZNF562
Species: Homo sapiens
Database: miEAA, NPInter mature

microRNAs (10):
- hsa-miR-106b-3p
- hsa-miR-1193
- hsa-miR-143-3p
- hsa-miR-197-3p
- hsa-miR-331-3p
- hsa-miR-374a-3p
- hsa-miR-4277
- hsa-miR-545-3p
- hsa-miR-589-3p
- hsa-miR-765
